RNASEH2B-AS1
Homo sapiens, Enrichr library lncHUB lncRNA Co-Expression

Set type: genes whose expression correlates most with the named gene across public RNA-seq samples
Resource: https://amp.pharm.mssm.edu/lnchub/

Genes (100):
ADAM20 AGO3 ANKAR ANKRD36 ANKRD36B ANKRD61 ARID1B ARL13A ATAD2B ATRX ATXN3 BAZ2B BDP1 BIRC6 BRWD1 BTBD18 C11orf65 C6orf163 CARF CC2D2B CD160 CENPC DGKH DLEU7 EBLN2
FSIP2 GCNT7 GLIPR1L1 GPR52 INO80D INTS6 KCNRG KMT2C LCOR MBD5 MDM4 N4BP2L2 NFAT5 NHLRC2 NKTR NPIPB9 OCLM PHC3 PHIP POU5F2 PROX2 PUS7L RBM12B RBM26 RC3H1
SHPRH SLC60A2 SMG1 SPDYE1 SPDYE16 SPDYE5 SPDYE9 SREK1 SUGT1 SUMO4 TAS2R13 TAS2R19 TAS2R20 TAS2R3 TAS2R30 TAS2R31 TAS2R4 TAS2R43 TAS2R46 TAS2R50 TNRC6B TRIM13 TSSK4 TYW5 UBN2
USP34 USP45 VPS13C ZBTB37 ZMYM2 ZNF124 ZNF141 ZNF207 ZNF26 ZNF292 ZNF451 ZNF460 ZNF484 ZNF493 ZNF506 ZNF518A ZNF546 ZNF66 ZNF708 ZNF780B ZNF782 ZNF808 ZNF81 ZNF852 ZNF91
